# pyruvate dehydrogenase E2 deficiency pathway

Organism: Rattus norvegicus
Source: Rat Genome Database Pathway Ontology annotations
Evidence codes: ISO sequence orthology

Genes annotated directly: ISO from SMPDB (21):
Suclg1, Mdh2, Aco2, Suclg2, Idh3b, Pdha1, Ogdh, Dld, Pc, Idh3a, Pdhb, Mpc1, Idh3g, Dlat, Sdhb, Cs, Sdhd, Sdha, Dlst, Fh, Sdhc

Identifier: PW:0001754
Parent terms: is a pyruvate decarboxylase deficiency pathway
